Compound: dantrolene
Species: Homo sapiens
Database: DSigDB
Evidence: approved drug, PubChem bioassay activity

Targets (6):
- CYP1A2 (cytochrome P450 family 1 subfamily A member 2)
- CYP2C19 (cytochrome P450 family 2 subfamily C member 19)
- CYP2C9 (cytochrome P450 family 2 subfamily C member 9)
- CYP2D6 (cytochrome P450 family 2 subfamily D member 6 (gene/pseudogene))
- CYP3A4 (cytochrome P450 family 3 subfamily A member 4)
- MAPT (microtubule associated protein tau): Potency 10.0 uM; Potency 14.1254 uM
